# PPARA (peroxisome proliferator activated receptor alpha)

Organism: Homo sapiens
Source: ChEA3 tissue library, osteoblast
Content: genes co-expressed with the factor in samples of this tissue

Co-expressed genes (300):
SLC35F6, CCDC149, KIF13A, DNM1P47, STXBP5, INSR, FRRS1, RREB1, DOCK11, ZNF407, LYST, CSNK1G2P1, USP32, TUT7, EVC2, DIAPH2, CEP350, GOLGA3, USF3, TPST1, IL6ST, TNRC6B, RFTN2, MGA, PIAS2,
DSEL, MEIS3P1, CADPS2, FNIP1, INSIG1, UBE4B, NNT, TOGARAM1, ZNF813, HERC1, UTRN, LRRC37B, RC3H1, MYCBP2, ESCO1, TRPS1, KCTD18, CARMIL1, KIAA0513, IRF2BP2, KANSL1L, HPS3, ZZEF1, KPNA6, MLH3,
BIRC6, TBC1D16, CLIP2, VPS26C, SENP5, ZNF264, WIPI1, NBPF25P, NAV3, PCDH18, VPS13C, LRRC37A15P, BMP2K, MTSS1, LRIG2, ZBTB43, TOR1AIP2, AKAP13, RAP2B, NUTM2B, KDM5A, TPRXL, MTND4P32, DUSP10, PPP3CA,
VCPIP1, MAGI2, DMXL2, PELI2, BTBD18, PTPRS, SPATA13, ZNF236, CBLB, RIMBP3, GRAMD4P7, ZBED6, NPC1, TXLNA, SLC16A7, VNN3P, DENND4C, RP11-208G20.3, KANSL1, ZNF808, VPS13D, ZNF780B, MTR, LPIN1, INSYN2A,
HAPSTR1, PTEN, RAF1P1, SMCR8, SZT2, KLF3P1, ZBTB20, SLC4A7, DYNC2H1, ZNF765, ANKRD44, ABCA6, ITGB8, MAVS, ZFYVE26, TSC1, RELL1, RP11-687F6.4, KIAA1614, TRIM17, SBNO1, INO80D, ZNF490, TULP4, TAS1R3,
KLHL24, TENT5A, DYRK1A, NBAS, EBF1, RP11-329J18.4, SATB2, RETREG3, DNM1P51, RHOBTB3, ABCA1, MFHAS1, SMG1P4, DNAJC16, ARIH1, SNX29, MANBA, GIGYF2, DNAJC13, FBXL4, FMO5, DPYSL2, ZNF746, FMO3, RP11-974F13.5,
ZNF221, ATG14, RP11-252A24.2, NOTCH2NLA, PCDHGB9P, AL354822.1, MARK2P8, AC096949.1, BTBD9, C4BPAP2, MYO9A, RASAL2, ZNF557, AC016549.1, CATSPERT, ZCCHC14, FZD5, HDLBP, NXNL2, TCF4, RP11-454F8.2, ZNF652, KRT8P44, ASH1L, OR7E2P,
HLA-DPB2, CAMK2D, SPATA31G1, NEK10, ERVFRD-1, DDX18P5, KMT2C, SPART, ZNF8, ARSG, AP000925.2, CPNE8, SBF2, ERBIN, PDE4DIP, DDHD1, OR7E13P, BLID, MBD5, ABCA5, ANKRD27, MAP3K4, C19orf67, CARS2, CPEB4,
WASHC2C, UBR5, KIF16B, TRPM7, ARF1P2, ZC3H11A, HIPK3, PLEKHM2, IL7, MYLK, RP11-115C21.4, SNX2P2, ATG2B, RP11-124L9.1, USP24, UNC5C, RGPD8, TTC3, WDFY3, PHF3, PSMD10P1, RNF169, RICTOR, OMG, MTRNR2L1,
RP11-201O14.1, RP11-674I16.1, TCF20, DNAH7, HECA, TAS2R13, ZXDA, RP11-154D3.1, ZNF562, ZNF780A, UHRF2P1, ZBTB41, STON2, RP3-509L4.3, H2BC18, VENTXP6, PCDHGB8P, RLIMP1, DIP2C-AS1, SMG1P3, RP11-9J18.1, USH2A, KCND2, THAP12P7, BRWD1,
PPP1R3B, METTL21EP, RP11-458D21.5, RP11-176H8.1, FBXO32, TLK2, ARSD, ARID1B, ARHGAP12, CEP295NL, RSU1P3, ZZZ3, ZNF426, PTPN14, RP11-71C5.2, RP11-307N16.6, SEBOX, AMFR, RP11-1017G21.3, RP11-1264N5.1, BICC1, ZSCAN20, LRRC37A2, KIF27, MRPL37P1,
ZNF442, SHOC1, RETREG2, MORN1, TMX2P1, ABCA9, RP11-5N19.3, ANKRD20A19P, H2BC4, TTC16, TBL1XR1, ERLN, SNRPGP18, SRMP2, GDAP2, HSP90AB4P, CREBRF, RPL36AP48, PDXK, MTRNR2L8, STK17B, MTRNR2L12, AC004945.1, RP11-1J11.1, RP11-203I2.2
